Compound: FUTIBATINIB
Species: Homo sapiens
Database: DGIdb

Targets (7):
- BRAF (B-Raf proto-oncogene, serine/threonine kinase): JAX-CKB
- FGFR1 (fibroblast growth factor receptor 1): inhibitor; ChEMBL, GuideToPharmacology, JAX-CKB
- FGFR2 (fibroblast growth factor receptor 2): inhibitor; CIViC, ChEMBL, GuideToPharmacology, JAX-CKB, PharmGKB
- FGFR3 (fibroblast growth factor receptor 3): inhibitor; CIViC, ChEMBL, GuideToPharmacology, JAX-CKB
- FGFR4 (fibroblast growth factor receptor 4): inhibitor; ChEMBL, GuideToPharmacology
- NRAS (NRAS proto-oncogene, GTPase): JAX-CKB
- PIK3CA (phosphatidylinositol-4,5-bisphosphate 3-kinase catalytic subunit alpha): JAX-CKB
